Organism: Xenopus tropicalis
Source: Gene Ontology annotations
Aspect: biological process
Evidence codes: IBA biological aspect of ancestor; IEA electronic annotation; ISS sequence or structural similarity

Genes annotated directly (3):
- stac3 (SH3 and cysteine rich domain 3): acts upstream of or within, ISS
- stac2 (SH3 and cysteine rich domain 2): acts upstream of or within, IEA | involved in, IBA
- stac (SH3 and cysteine rich domain): involved in, IBA

Further genes annotated to more specific terms (1):
cnst

GO term: positive regulation of protein localization to plasma membrane
Any process that activates or increases the frequency, rate or extent of protein localization to plasma membrane.
Identifier: GO:1903078
Synonyms: positive regulation of protein localisation in plasma membrane; positive regulation of protein localization in plasma membrane; up regulation of protein localisation in plasma membrane; up regulation of protein localization in plasma membrane; up regulation of protein localization to plasma membrane; up-regulation of protein localisation in plasma membrane
Parent terms: is a regulation of protein localization to plasma membrane; is a positive regulation of protein localization to cell periphery; is a positive regulation of protein localization to membrane
Regulates: positively regulates protein localization to plasma membrane
Child terms with annotated genes: positive regulation of Golgi to plasma membrane protein transport (1)
